Gene set: pre-mRNA binding (GO:0036002)
Species: Caenorhabditis elegans
Database: WormEnrichr library GO Molecular Function 2018
Set type: genes annotated to a Gene Ontology molecular function

Genes (9):
- asd-2 (K Homology domain-containing protein;RNA-binding protein asd-2)
- cdl-1 (Histone RNA hairpin-binding protein)
- prp-39 (Pre-mRNA-processing factor 39)
- prp-8 (Pre-mRNA-splicing factor 8 homolog)
- rbm-22 (Pre-mRNA-splicing factor RBM22)
- snrp-3 (U1 small nuclear ribonucleoprotein C)
- sup-12 (RRM domain-containing protein)
- uaf-1 (Splicing factor U2AF 65 kDa subunit)
- uaf-2 (RNA-binding protein;Splicing factor U2AF 35 kDa subunit)
